Set: histone modification (GO:0016570)
Species: Caenorhabditis elegans
Database: WormEnrichr library Coexpression Predicted GO Biological Process 2018
Set type: genes predicted for the term from their co-expression with genes already linked to it

Genes (48):
- act-2 (Actin-2)
- ani-1 (Anillin-like protein 1)
- bub-3 (Mitotic checkpoint protein bub-3)
- cdk-1 (Cyclin-dependent kinase 1)
- cdl-1 (Histone RNA hairpin-binding protein)
- ced-9 (Apoptosis regulator ced-9)
- ctf-4 (WDHD1/CFT4 second beta-propeller domain-containing protein)
- cyb-1 (G2/mitotic-specific cyclin-B1)
- cyk-4 (Rac GTPase-activating protein 1)
- div-1 (DNA polymerase alpha subunit B)
- dscc-1 (Sister chromatid cohesion protein DCC1)
- dsh-2 (DiSHevelled related)
- efl-1 (E2F/DP family winged-helix DNA-binding domain-containing protein)
- ergo-1 (Piwi domain-containing protein;Piwi-like protein ergo-1)
- fzy-1 (WD repeat-containing protein fzy-1)
- hcp-6 (Condensin-2 complex subunit hcp-6)
- hel-1 (Spliceosome RNA helicase DDX39B homolog)
- hsr-9 (Protein hsr-9)
- icp-1 (Inner centromere protein ARK-binding domain-containing protein)
- isw-1 (Chromatin-remodeling complex ATPase chain isw-1)
- kle-2 (Condensin-2 complex subunit kle-2)
- lex-1 (Tat-binding homolog 7)
- lin-35 (Retinoblastoma-like protein homolog lin-35)
- lin-53 (putative histone-binding protein lin-53)
- lin-54 (CRC domain-containing protein;Protein lin-54)
- lin-65 (ML domain-containing protein;RING-type domain-containing protein;uncharacterized protein)
- mcm-10 (Protein MCM10 homolog)
- mcm-4 (DNA replication licensing factor mcm-4)
- mcm-7 (DNA replication licensing factor MCM7)
- mis-12 (uncharacterized protein)
- nasp-2 (Tetratricopeptide SHNi-TPR domain-containing protein)
- pcn-1 (Proliferating cell nuclear antigen)
- pig-1 (Maternal embryonic leucine zipper kinase)
- plk-1 (Serine/threonine-protein kinase plk-1)
- pri-1 (DNA primase small subunit)
- rfc-3 (Replication factor C subunit 3)
- rnr-1 (Ribonucleoside-diphosphate reductase large subunit)
- rpa-2 (Replication protein A C-terminal domain-containing protein)
- scc-1 (Sister chromatid cohesion protein 1)
- sdc-1 (C2H2-type domain-containing protein;Zinc finger protein sdc-1)
- skp-1 (mammalian SKIP (Ski interacting protein) homolog)
- swsn-2.2 (SWI/SNF chromatin-remodeling accessory subunit 2)
- T19H12.2 (Acidic leucine-rich nuclear phosphoprotein 32-related protein 2)
- tba-1 (Tubulin alpha chain)
- ung-1 (Uracil-DNA glycosylase)
- wapl-1 (WAPL domain-containing protein;Wings apart-like protein homolog 1)
- wdr-5.1 (WD repeat-containing protein wdr-5.1)
- zen-4 (Kinesin-like protein)
